Organism: Mus musculus
Source: MSigDB 2026.2.Mm, GO molecular function

Members (74):
Vat1l Mical1 mt-Nd2 Ndufv2 Mtrr mt-Nd5 mt-Nd4l Akr1cl Cbr1 Fmo9 Dcxr Cyb5r3 Ndor1 Pyroxd1 Ndufs8 Ndufs2 Dhrs4 Cybb Ncf2 mt-Nd6 Akr1c18 Akr1c19 Txnrd1 Duox2 Akr1c6
Kmo Nox4 Akr1c14 Ndufa10 Nqo1 Akr1c21 Akr1c12 Akr1c13 Cyba Cyb5r1 Nqo2 Ndufs7 Por Ndufb7 Ndufa9 Cbr1b Ndufs1 Nos3 Fmo5 mt-Nd3 mt-Nd4 Gm4846 Cyb5r4 Cyb5r2 Cbr3
mt-Nd1 Duox1 Vat1 Rtn4ip1 Nox1 Cbr4 Aldh7a1 Ndufs4 Ndufa2 Mical2 Ndufv1 Cyb5rl Ncf1 Nox3 Aifm1 Adh4 Enox1 Miox Cryz Akr1c20 Aifm3 Aifm2 Ndufs3 Ambp

Gene set: GOMF_OXIDOREDUCTASE_ACTIVITY_ACTING_ON_NAD_P_H
oxidoreductase activity, acting on NAD(P)H
Exact source: GO:0016651
